Organism: Homo sapiens
Source: Human Phenotype Ontology gene annotations

Genes with this phenotype in their diseases (2):
- ESCO2 (establishment of sister chromatid cohesion N-acetyltransferase 2): Roberts-SC phocomelia syndrome (OMIM:268300); Roberts syndrome (ORPHA:3103, frequent)
- RECQL4 (RecQ like helicase 4): Baller-Gerold syndrome (OMIM:218600)

Phenotype: Midface capillary hemangioma
Identifier: HP:0007452
Synonyms: Midfacial capillary hemangioma
Parent terms: is a Facial capillary hemangioma
